Gene set: regulation of canonical wnt signaling pathway
Species: Homo sapiens
Database: Harmonizome dataset GO Biological Process Annotations 2015
Description: Any process that modulates the rate, frequency, or extent of the Wnt signaling pathway through beta-catenin, the series of molecular signals initiated by binding of a Wnt protein to a frizzled family receptor on the surface of the target cell, followed by propagation of the signal via beta-catenin, and ending with a change in transcription of target genes. (Gene Ontology, GO_0060828)
Link: http://amigo.geneontology.org/amigo/term/GO:0060828
Set type: biological process

Genes (220):
PSME1, MAPK14, PSMD11, CAV1, SOX4, STK4, LRP6, WNT10B, WNT11, FGF9, SFRP5, DAPK3, MCC, CCNY, ZBED3, LIMD1, CUL3, PSMC3, SOX7, APC2, RBX1, WWTR1, NKX2-5, G3BP1, GPC3,
TBX18, LGR6, RNF146, SOX9, PSMD4, WIF1, PSMC1, PSMC5, WNT8A, BAMBI, LRP4, PSMD7, CAPRIN2, SFRP1, DACT3, BICC1, RSPO3, KLHL12, PSMA7, NRARP, RNF220, KREMEN1, SRC, RSPO4, PSMB6,
RAPGEF1, WNT8B, DDIT3, PSMA3, CTNND1, PSMD10, PSMD9, PSMB1, WNT5A, CDK14, PSMD6, FGFR3, ILK, NOTCH1, MAD2L2, RSPO2, GLI1, WLS, TLE2, TLE5, NLE1, CTHRC1, GSK3B, LEF1, CTDNEP1,
DIXDC1, PSME3, PSMB7, APC, SIAH2, SFRP4, ZNF703, PSMF1, SDHAF2, DVL1, RPS27A, DKK2, FZD2, BMP2, HDAC2, LGR5, FRAT2, FUZ, PSMD12, AXIN1, FZD1, SNAI2, UBA52, WNT2B, BIRC8,
FRZB, FOXO1, PSMC4, CSNK1G2, CHD8, PSMB5, TCF7L2, PSMD2, GREM1, EGR1, IFT20, DRAXIN, PSME4, NFKB1, WNT4, TNKS2, DLX5, ASPM, DVL2, CDH1, PSME2, NPHP3, AMER1, AMER2, PSMB2,
DKK1, DAB2IP, SOX17, INVS, SOX2, SFRP2, STK3, ISL1, SOX10, PSMB11, LRP5, NKD1, WNT1, DAB2, KREMEN2, FRAT1, GSK3A, XIAP, WNT9A, BMAL1, UBR5, ROR2, PSMD14, PSMB10, WNT3A,
COL1A1, DKK3, PSMA1, PSMA2, PSMD8, FOXO3, FZD5, NKD2, EMD, SMAD3, PSMA4, CYLD, TRPM4, NOG, MESP1, YAP1, TNKS, PSMA6, RSPO1, PSMD5, GLI3, PSMD3, PSMA8, FGFR2, JUP,
WNT7A, FGF10, LATS1, ANKRD6, CTNNB1, PSMB3, PSMB4, PFDN5, WNT2, SMURF2, PSMA5, SOST, UBC, WNT5B, DACT1, ZNRF3, PSMD13, PSMB8, CSNK1A1, AXIN2, PSMC2, USP34, DVL3, GPRC5B, MLLT3,
CSNK1D, PRICKLE1, RBPJ, PTPRO, SCYL2, SHH, EDA, NPHP4, LATS2, FZD6, HECW1, UBB, SOSTDC1, LZTS2, TMEM198, PSMD1, CDH2, PSMB9, LGR4, PSMC6
